Organism: Homo sapiens
Source: miEAA, NPInter mature

microRNAs (5):
hsa-miR-575, hsa-miR-620, hsa-miR-320b, hsa-miR-1270, hsa-miR-130b-3p

microRNA set: COX6B1
